# negative thymic T cell selection

Organism: Rattus norvegicus
Source: Gene Ontology annotations
Aspect: biological process
Evidence codes: IBA biological aspect of ancestor; IEA electronic annotation; ISO sequence orthology; ISS sequence or structural similarity

The process of elimination of immature T cells in the thymus which react strongly with self-antigens.

Genes annotated directly (4):
- Aire (autoimmune regulator): acts upstream of or within, ISO | involved in, IBA
- Ccr7 (C-C motif chemokine receptor 7): involved in, IEA; ISO
- Gli3 (GLI family zinc finger 3): involved in, IEA; ISO
- Shh (sonic hedgehog signaling molecule): involved in, ISS; ISO

Genes annotated directly: acts upstream of or within, ISO (10):
Fas Mink1 Spn Cd74 Cd28 Zap70 Cd3e Atg5 Ptprc Dock2

Identifier: GO:0045060
Synonyms: negative thymic T lymphocyte selection; negative thymic T-cell selection; negative thymic T-lymphocyte selection
Parent terms: is a negative T cell selection; is a thymic T cell selection
